Organism: Homo sapiens
Source: Harmonizome dataset Reactome Pathways 2024
Set type: pathway
Association: protein-pathway associations from curated pathways
Measurement: association by literature curation

Genes (90):
- ADCY1 (adenylate cyclase 1)
- ADCY2 (adenylate cyclase 2)
- ADCY3 (adenylate cyclase 3)
- ADCY4 (adenylate cyclase 4)
- ADCY5 (adenylate cyclase 5)
- ADCY6 (adenylate cyclase 6)
- ADCY7 (adenylate cyclase 7)
- ADCY8 (adenylate cyclase 8)
- ADCY9 (adenylate cyclase 9)
- AHCYL1 (adenosylhomocysteinase like 1)
- CALM1 (calmodulin 1)
- CAMK2A (calcium/calmodulin dependent protein kinase II alpha)
- CAMK2B (calcium/calmodulin dependent protein kinase II beta)
- CAMK2D (calcium/calmodulin dependent protein kinase II delta)
- CAMK2G (calcium/calmodulin dependent protein kinase II gamma)
- CAMK4 (calcium/calmodulin dependent protein kinase IV)
- CAMKK1 (calcium/calmodulin dependent protein kinase kinase 1)
- CAMKK2 (calcium/calmodulin dependent protein kinase kinase 2)
- CDK5 (cyclin dependent kinase 5)
- CREB1 (cAMP responsive element binding protein 1)
- GNA11 (G protein subunit alpha 11)
- GNA14 (G protein subunit alpha 14)
- GNA15 (G protein subunit alpha 15)
- GNAI1 (G protein subunit alpha i1)
- GNAI2 (G protein subunit alpha i2)
- GNAI3 (G protein subunit alpha i3)
- GNAL (G protein subunit alpha L)
- GNAQ (G protein subunit alpha q)
- GNAT3 (G protein subunit alpha transducin 3)
- GNB1 (G protein subunit beta 1)
- GNB2 (G protein subunit beta 2)
- GNB3 (G protein subunit beta 3)
- GNB4 (G protein subunit beta 4)
- GNB5 (G protein subunit beta 5)
- GNG10 (G protein subunit gamma 10)
- GNG11 (G protein subunit gamma 11)
- GNG12 (G protein subunit gamma 12)
- GNG13 (G protein subunit gamma 13)
- GNG2 (G protein subunit gamma 2)
- GNG3 (G protein subunit gamma 3)
- GNG4 (G protein subunit gamma 4)
- GNG5 (G protein subunit gamma 5)
- GNG7 (G protein subunit gamma 7)
- GNG8 (G protein subunit gamma 8)
- GNGT1 (G protein subunit gamma transducin 1)
- GNGT2 (G protein subunit gamma transducin 2)
- GRK2 (G protein-coupled receptor kinase 2)
- ITPR1 (inositol 1,4,5-trisphosphate receptor type 1)
- ITPR2 (inositol 1,4,5-trisphosphate receptor type 2)
- ITPR3 (inositol 1,4,5-trisphosphate receptor type 3)
- KPNA2 (karyopherin subunit alpha 2)
- MAPK1 (mitogen-activated protein kinase 1)
- NBEA (neurobeachin)
- OPRM1 (opioid receptor mu 1)
- PDE1A (phosphodiesterase 1A)
- PDE1B (phosphodiesterase 1B)
- PDE1C (phosphodiesterase 1C)
- PDE4A (phosphodiesterase 4A)
- PDE4B (phosphodiesterase 4B)
- PDE4C (phosphodiesterase 4C)
- PDE4D (phosphodiesterase 4D)
- PDYN (prodynorphin)
- PLA2G4A (phospholipase A2 group IVA)
- PLCB1 (phospholipase C beta 1)
- PLCB2 (phospholipase C beta 2)
- PLCB3 (phospholipase C beta 3)
- PLCB4 (phospholipase C beta 4)
- POMC (proopiomelanocortin)
- PPP1CA (protein phosphatase 1 catalytic subunit alpha)
- PPP1R1B (protein phosphatase 1 regulatory inhibitor subunit 1B)
- PPP2CA (protein phosphatase 2 catalytic subunit alpha)
- PPP2CB (protein phosphatase 2 catalytic subunit beta)
- PPP2R1A (protein phosphatase 2 scaffold subunit Aalpha)
- PPP2R1B (protein phosphatase 2 scaffold subunit Abeta)
- PPP2R5D (protein phosphatase 2 regulatory subunit B'delta)
- PPP3CA (protein phosphatase 3 catalytic subunit alpha)
- PPP3CB (protein phosphatase 3 catalytic subunit beta)
- PPP3CC (protein phosphatase 3 catalytic subunit gamma)
- PPP3R1 (protein phosphatase 3 regulatory subunit B, alpha)
- PRKACA (protein kinase cAMP-activated catalytic subunit alpha)
- PRKACB (protein kinase cAMP-activated catalytic subunit beta)
- PRKACG (protein kinase cAMP-activated catalytic subunit gamma)
- PRKAR1A (protein kinase cAMP-dependent type I regulatory subunit alpha)
- PRKAR1B (protein kinase cAMP-dependent type I regulatory subunit beta)
- PRKAR2A (protein kinase cAMP-dependent type II regulatory subunit alpha)
- PRKAR2B (protein kinase cAMP-dependent type II regulatory subunit beta)
- PRKCA (protein kinase C alpha)
- PRKCD (protein kinase C delta)
- PRKCG (protein kinase C gamma)
- PRKX (protein kinase cAMP-dependent X-linked catalytic subunit)

Set: Opioid Signalling
Link: https://reactome.org/PathwayBrowser/#/R-HSA-111885
